Organism: Mus musculus
Source: miEAA, miRTarBase mature

microRNAs (3):
- mmu-miR-9-5p
- mmu-miR-34b-5p
- mmu-miR-122-5p

microRNA set: Prom1
